regulation of cellular localization
Danio rerio, Gene Ontology annotations

Any process that modulates the frequency, rate or extent of a process in which a cell, a substance, or a cellular entity is transported to, or maintained in a specific location within or in the membrane of a cell.

Identifier: GO:0060341
Synonyms: regulation of cellular localisation
Parent terms: is a regulation of localization; is a regulation of cellular process
Regulates: regulates cellular localization
Child terms with annotated genes: regulation of calcium ion transport into cytosol (1); regulation of intracellular transport (26); regulation of insulin secretion involved in cellular response to glucose stimulus (3); regulation of protein targeting to membrane (2); regulation of protein localization to membrane (18); regulation of ribonucleoprotein complex localization (1)
Aspect: biological process
Evidence codes: IBA biological aspect of ancestor

Genes annotated directly (2):
- si:ch211-13f8.1 (si:ch211-13f8.1): involved in, IBA
- si:dkey-121a11.3 (si:dkey-121a11.3): involved in, IBA

Further genes annotated to more specific terms (48):
aldh7a1, alkbh5, bicd1a, borcs5, camk2b1, camk2b2, camk2d1, camk2d2, camk2g1, cep131, cnsta, cpsf6, creb3l2, dennd10, desma, dnajc13, dzank1, gcga, gcgb, gpc3, gpc5c, gripap1, inpp5f, lyplal1, mcoln1a,
mesd, mief1, msna, msnb, ncbp2, neto1l, neto2a, neto2b, nkd1, npc1, oaz1a, oaz1b, pln1, rab11fip3, rab25a, rfx6, stac, stac3, tmem53, tmem97, yipf5, zdhhc7, zgc:162193
